Organism: Mus musculus
Source: Gene Ontology annotations
Aspect: molecular function
Evidence codes: IBA biological aspect of ancestor; IDA direct assay; IEA electronic annotation; IMP mutant phenotype; ISO sequence orthology; ISS sequence or structural similarity; TAS traceable author statement

Genes annotated directly (8):
- Adh4 (alcohol dehydrogenase 4 (class II), pi polypeptide): enables, IDA PMID:10514444
- Akr1a1 (aldo-keto reductase family 1, member A1): enables, TAS PMID:10842086; IDA PMID:14667815; IDA PMID:15769935; IBA; 1 more
- Akr1b1 (aldo-keto reductase family 1 member B): enables, IMP (part of fructose biosynthetic process) PMID:17727625; IDA PMID:7851421; TAS; IBA; 2 more
- Akr1b10 (aldo-keto reductase family 1, member B10): enables, IBA; ISO; IEA
- Akr1b7 (aldo-keto reductase family 1, member B7): enables, IDA (occurs in cytosol) PMID:10551851; ISS; IBA; ISO; 1 more
- Akr1b8 (aldo-keto reductase family 1, member B8): enables, IBA; IEA
- Akr1d1 (aldo-keto reductase family 1, member D1): enables, IBA
- Akr1e1 (aldo-keto reductase family 1, member E1): enables, IBA

Genes annotated directly: enables, ISO (4):
- Akr1c12 (aldo-keto reductase family 1, member C12)
- Akr1c14 (aldo-keto reductase family 1, member C14)
- Akr1c20 (aldo-keto reductase family 1, member C20)
- Akr1cl (aldo-keto reductase family 1, member C-like)

Genes annotated directly: enables, IBA; ISO (5):
Akr1c21, Akr1c6, Akr1c18, Akr1c13, Akr1c19

GO term: aldose reductase (NADPH) activity
Catalysis of the reaction: an alditol + NADP+ = an aldose + NADPH + H+.
Identifier: GO:0004032
Synonyms: alditol:NADP+ 1-oxidoreductase activity
Parent terms: is a alcohol dehydrogenase (NADP+) activity
Child terms with annotated genes: D-xylose reductase (NADPH) activity (1); L-arabinose reductase (NADPH) activity (1)
